Set: Phosphatidylcholine Binding (GO:0031210)
Species: Homo sapiens
Database: Enrichr library GO Molecular Function 2026
Set type: genes annotated to a Gene Ontology molecular function
Resource: http://www.geneontology.org/

Genes (31):
SCARB2, PCYT1B, PITPNB, VDAC1, ESYT3, PITPNA, APOA2, JCHAIN, PLTP, NF1, RPE65, PITPNM1, VDAC2, CETP, SERPINA5, SESTD1, APOC1, PITPNM2, APOA5, RASGRP1, GPR119, PCYT1A, STARD10, CHMP3, ESYT2,
ANXA13, PCTP, APOA4, CHMP2A, ESYT1, ABCA1
